Organism: Rattus norvegicus
Source: miEAA, GO Annotations indirect mature

microRNAs (1):
rno-miR-542-3p

microRNA set: interleukin-3-mediated signaling pathway (GO:0038156)
